Curated Gene Ontology annotations of one organism
Evidence codes: ISS sequence or structural similarity

NADH dehydrogenase (ubiquinone) activity (molecular function, GO:0008137)
- MT-ND2 (NADH-ubiquinone oxidoreductase chain 2): enables, ISS

mitochondrial inner membrane (cellular component, GO:0005743)
- MT-ND2: located in, ISS

mitochondrial electron transport, NADH to ubiquinone (biological process, GO:0006120)
- MT-ND2: involved in, ISS

mitochondrial respiratory chain complex I assembly (biological process, GO:0032981)
- MT-ND2: involved in, ISS

Organism: Boneia bidens
